Gene set: NCIH1703_LUNG
Species: Homo sapiens
Database: Harmonizome dataset CCLE Cell Line Proteomics
Description: Lung Squamous Cell Carcinoma cell line (Cancer Cell Line Encyclopedia)
Link: https://depmap.org/portal/cell_line/NCIH1703_LUNG
Set type: cell line
Association: gene-cell line associations by differential expression of genes across cell lines
Measurement: protein expression by mass spectrometry

Genes (292):
DPY30, STMN4, KLRG2, RHBDD3, RBMXL2, SMAD5, ZNF184, PRELID1, PDK1, CDK11B, SAV1, WLS, OARD1, TBC1D2, TRMT61A, BAHD1, EZH1, SOWAHC, SRD5A3, C2orf68, SLC39A8, NLRP2, JDP2, USP51, PEX3,
STK32C, HLA-B, RAB17, CHUK, VSIR, CXorf38, SIPA1L3, MGRN1, MRPL23, MAP3K11, BRAF, HPCAL4, WDR45, CFAP36, SPR, DDX60L, FKBP7, DDT, VPS35, ICOSLG, KMO, RNF168, TMEM59, LRRFIP1, NCAPD2,
SLC9A1, GUSB, MDN1, CD82, RPL31, EIF3I, SLC25A40, ZC3H14, COBLL1, TTC3, RDX, B4GALT3, PPIF, PGM2L1, COX14, TUBGCP5, LDB1, GCC2, TMEM41B, PLEKHF1, TPM2, DGKA, DDX23, LYRM7, PRPF3,
TNIP1, ERLIN1, PACS2, SP4, ANAPC4, DHX35, PPP3CA, ANAPC2, NXT1, ABCA2, NUBPL, SDR16C5, SCN11A, OSBPL5, NAT10, TRAK1, TAGLN3, UCHL5, TMA7, MAN2A2, ZMYM2, RACK1, SEC13, CUL4A, CASP4,
NHERF2, SLC25A6, PHC2, NUCKS1, MAP4K4, ZNF777, ITGA2B, INTS8, METTL15, BACH2, YIPF5, FAM120B, RTCA, NCKIPSD, CREB1, HGF, SEL1L3, SLC7A6OS, UNC93B1, CAMK2B, MBOAT2, HTRA2, TNS2, PDLIM2, ALKBH7,
LYRM1, SPRYD4, CORO1B, TIMM9, SNRPD2, HADHB, BCL7C, SPP1, SUSD5, KPNA2, SLC39A1, MORF4L1, GPRC5C, NUBP1, TMEM223, GZF1, TRIM33, SHROOM3, COA1, CSNK1E, LSS, DDX41, ZMAT5, VAMP8, MTHFR,
NUP43, AASS, IRS2, CARD8, GSTM4, CPTP, FBRSL1, CYP27A1, DCAF8L2, YLPM1, TYW5, MPRIP, SRPRA, NUP133, TOMM5, MEIS1, KHDRBS3, DOCK9, GLUD2, BCLAF1, PLIN4, ROR2, SP2, SLC25A16, DOLK,
NDUFS1, MOV10, ITPKB, MYL9, BPTF, KDM4A, ZNF3, CPNE5, PHGDH, LRATD2, IL13RA1, ZNF445, CD2BP2, SMARCC1, NOC4L, SLC3A2, EIF4G2, ATF3, PTGFRN, TBL2, CDR2, DCAF5, ARMCX3, PDCD6, ME1,
RAB1B, C1orf198, EEF1A1, CMTM6, DYNC1LI2, SF3B3, ACOT7, VWA1, CORO7, TSC1, AIRIM, FZD2, CSNK1D, SNRNP40, RPS6KB2, ARID1A, DDX50, ITSN2, SEH1L, TSPAN31, NFX1, ESPN, EXPH5, CS, ADARB1,
S100A11, TM9SF1, PPP2R5D, SSU72, TGFBI, PSMD8, MPC1, ZNF22, CDC42EP2, GNPTG, TSPAN6, CAPN1, CHFR, POLR3D, NT5DC3, CHST12, CST3, RBPJ, DHCR7, GPC1, WDTC1, HSPA5, CCNC, SUCLA2, NPC1L1,
LSM12, MGAT5, CCDC14, MOCS1, ESPL1, FAM193A, GORASP1, PPP1R21, SPART, COMMD5, XPO7, PRP4K, SH3GLB1, VMA21, QNG1, ACTR3, TBC1D20, HABP2, CPNE7, PFKL, RBKS, TCEAL3, SFI1, RBM4B, CLN3,
MTFR2, PALM2AKAP2, PGM3, TACC3, FLOT2, SLC25A29, SARDH, SLC25A26, KCTD3, FSTL3, RBAK, ACTR2, PPA2, RMDN2, TLE4, CEP112, POLDIP2
